Transcription factor: ZNF70 (zinc finger protein 70)
Species: Homo sapiens
Database: ChEA3 tissue library, adipose
Content: genes co-expressed with the factor in samples of this tissue

Co-expressed genes (300):
GDPGP1, PARD6B, ZNF527, TRIM72, MS4A10, MARVELD3, RP11-38O23.4, PGBD4, SHOX, SLC15A1, RAD51C, SPATA17, ZNF66, PCDHB1, RP4-569D19.5, STRIP2, ZNF578, CDH7, RIPPLY3, LLNLF-187D8.1, ZSWIM1, MYO15A, SYT12, PAK3, ZNF284,
AFMID, ERCC4, RPS2P45, KCNMB1, SPATA4, TNFRSF13C, UBTFL9, GPR35, KIAA1210, KCNJ3, FAM234B, CD47, ALG14, GJD2, SLITRK5, AC091493.1, RP11-473P24.2, RP11-628J14.1, PCNX2, RP11-43P5.1, RP11-93O17.2, PCDHB9, RPS3AP46, TIMM50, HMGN1P14,
STK31, BCDIN3D, SDC3, CELF5, CELF4, CCR4, ZNF280B, CTD-2062F14.2, PPIL6, GPR85, CNKSR2, RPGRIP1, CFAP157, FGF18, PPIAL4G, BTBD9, RP11-334E6.2, LRRC37A, ZNF268, INTS6, TOX4, ZNF652, DCLRE1C, GBP1P1, ELAVL3,
MMACHC, VRK3, GPATCH2, PRRT2, CYCSP35, LANCL3, ZNF100, PPM1N, CACNA1A, CDKL1, RP11-350G24.2, GRM3, PIGX, RAD52, RSRC1, RIC3, SLC60A2P1, CDC42SE1, ZNF414, EMX2, MIR1915HG, DNMT3A, ZBTB20, RP11-480O10.2, LRRC69,
ZNF333, HNF1B, LRRC4C, SLX4IP, CNR2, METTL2A, SLC26A4, SHISA2, SLC30A7, B3GAT2, ASB15, FGF8, WDR31, RNASEH2B, SYCP3, MOGAT3, COA6, HINFP, NUDT6, C16orf54, KAT7, TIAL1, CPNE5, RP5-994D16.11, MIA2,
WNT3, SFI1, KXD1, CPEB1, CCNI2, MIMS1, CTD-2369P2.10, KCNMB4, MPZL3, SLC25A48, MARVELD2, EFR3B, RBM41, DPP6, GINS4, ZNF570, HEPACAM, MYOG, SYT14, ANKS1B, SUZ12P1, SKIDA1, SRCIN1, CEP41, BTBD7P1,
RND2, ZNF546, MYO3B, U2AF1L4, PCSK6, PITX1, CTSLP2, ZNF688, NPFFR1, CD3G, RP11-217O12.1, GPR157, SENP2, SAMD12, ADH6, SLC41A2, PDZD7, DPF3, AC073055.2, GRIN2A, SHROOM1, TBC1D7, ZNF836, TRIM59, MIR9-1HG,
AC000367.1, PDGFA, PXMP4, SCUBE1, RP11-354K4.1, FAM110B, GABBR2, HAUS5, FAM76A, FAM110D, KBTBD7, ZNG1E, SERAC1, PTGIR, SCYL3, OSBPL6, ANK3, EFCAB11, CYP1A2, AMER3, NMD3, NTNG1, RAD54L2, RUNX3, TTC39C,
CNNM2, NCALD, MEMO1, MRPS23, MAFF, SRSF6, RP11-229P13.2, WDR36, ZNF286B, PRKN, ZNF506, TBR1, MTHFD2P1, DCUN1D3, ARID3A, HACE1, PRRG3, ONECUT2, RBM23, ATP1B2, CHST5, SULT1A1, TRIM41, TRIM38, SLC3A1,
SAG, MIXL1, KCNJ15, ZBTB8B, PIAS2, PLEKHA3, OCLN, BMPR1B, KAT8, RP11-113I24.1, APOBEC3D, RAB12, DNASE1, RP11-617J18.1, ADRB1, PIGR, NPAS3, IL5RA, EYA1, PCDH17, KLLN, VDAC1P8, ADNP, CEBPZOS, EGLN3,
MS4A2, ZDHHC2, ACVR2B, COMMD4, HSPA1B, SLC25A45, PPARA, ARHGAP44, CDIN1, PLCE1, TTLL5, HDAC9, GCNT4, FANCD2, FBXO21, TNFSF13B, PAX1, ETFBKMT, NHLRC2, ASAP1, EPPK1, CD226, METTL9, MYO9A, RP11-503N18.5,
PDE11A, BROX, GEMIN6, STAG2, B4GALT1, EEF1A1P14, FBXO48, SLC17A8, ARL4A, AL513523.1, AL513523.2, RPS6KA6, NCAM1, DR1, SLC14A1, LIPH, GCM1, EFNA5, IFT88, CNDP1, FANK1, PRCP, ACVR2A, PAX5, RGS9
